GO term: aortic valve formation
Species: Bos taurus
Database: Gene Ontology annotations
Description: The developmental process pertaining to the initial formation of the aortic valve from unspecified parts. This process begins with the specific processes that contribute to the appearance of the discrete structure and ends when the structural rudiment is recognizable.
Identifier: GO:0003189
Parent terms: is a heart valve formation; part of aortic valve morphogenesis
Aspect: biological process
Evidence codes: IEA electronic annotation

Genes annotated directly (1):
- RHOA (ras homolog family member A): involved in, IEA
